mmu-miR-12198-3p
Mus musculus, DIANA-TarBase v9

Targets supported by HITS-CLIP (9):
- Ccne2 (cyclin E2)
- Emc3 (ER membrane protein complex subunit 3)
- Gpsm2 (G-protein signalling modulator 2 (AGS3-like, C. elegans))
- Icos (inducible T cell co-stimulator)
- Nelfe (negative elongation factor complex member E, Rdbp)
- Pank3 (pantothenate kinase 3)
- Rspry1 (ring finger and SPRY domain containing 1)
- Tbc1d9b (TBC1 domain family, member 9B)
- Vps39 (VPS39 HOPS complex subunit)
